Hirschsprung disease, cardiac defects, and autonomic dysfunction
Homo sapiens, GenCC gene-disease validity submissions

Identifier: MONDO:0013473

Genes (1):
- ECE1 (endothelin converting enzyme 1): limited (autosomal dominant, PanelApp Australia) PMID:9449664 PMID:9449665
